Organism: Homo sapiens
Source: Orphanet rare diseases and associated genes

Associated genes (1):
- HEXB (hexosaminidase subunit beta): disease-causing germline mutation(s) (loss of function), PMID:20798201

Disease: Sandhoff disease, infantile form
Identifier: ORPHA:309155
Parent terms: is a Sandhoff disease
